# histone H4K16 deacetylase activity, hydrolytic mechanism

Organism: Schizosaccharomyces pombe
Source: Gene Ontology annotations
Aspect: molecular function
Evidence codes: EXP inferred from experiment; IDA direct assay; IMP mutant phenotype

Catalysis of the reaction: histone H4 N6-acetyl-L-lysine (position 16) + H2O = histone H4 L-lysine (position 16) + acetate. This reaction represents the removal of an acetyl group from lysine at position 16 of the histone H4 protein.

Genes annotated directly (2):
- clr6 (class 1 histone deacetylase Clr6): enables, IMP (has input hht1) PMID:11884604; IMP (has input hht3) PMID:11884604; IMP (has input hht2) PMID:11884604; EXP PMID:12773392; 1 more
- hos2 (class 1 histone deacetylase Hos2): enables, EXP (part of epigenetic regulation of gene expression) PMID:16079916

Identifier: GO:0034739
Synonyms: histone deacetylase activity (H4-K16 specific); histone H4-K16 deacetylase activity
Parent terms: is a histone H4K deacetylase activity; is a histone deacetylase activity, hydrolytic mechanism
